Set: PMC5752532-oncotarget-08-109436-s004.xlsx-Cancer Vs Normal-up-Oocyte Meiosis
Species: Homo sapiens
Database: Enrichr library Rummagene signatures
Study: PMC5752532
Set type: gene sets mined from supplementary tables of open-access papers
Resource: https://rummagene.com/

Labelled up (20):
CCNB2, PPP1CC, PPP3R1, CDC25C, PTTG3P, ITPR3, MAD2L1, CCNE1, PPP1CA, ADCY3, CDK2, PPP2R5E, YWHAH, CDC20, CCNB1, CDC23, PTTG1, PTTG2, MAP2K1, RPS6KA3
